Organism: Homo sapiens
Source: Harmonizome dataset GO Molecular Function Annotations
Set type: molecular function
Association: gene-molecular function associations from curated gene annotations
Measurement: association by literature curation

Genes (115):
- ABCC4 (ATP binding cassette subfamily C member 4 (PEL blood group))
- ADH1A (alcohol dehydrogenase 1A (class I), alpha polypeptide)
- ADH1B (alcohol dehydrogenase 1B (class I), beta polypeptide)
- ADH1C (alcohol dehydrogenase 1C (class I), gamma polypeptide)
- ADH4 (alcohol dehydrogenase 4 (class II), pi polypeptide)
- ADH5 (alcohol dehydrogenase 5 (class III), chi polypeptide)
- ADH6 (alcohol dehydrogenase 6 (class V))
- ADH7 (alcohol dehydrogenase 7 (class IV), mu or sigma polypeptide)
- AGPS (alkylglycerone phosphate synthase)
- AKR1A1 (aldo-keto reductase family 1 member A1)
- AKR1B1 (aldo-keto reductase family 1 member B)
- AKR1B10 (aldo-keto reductase family 1 member B10)
- AKR1B15 (aldo-keto reductase family 1 member B15)
- AKR1C1 (aldo-keto reductase family 1 member C1)
- AKR1C2 (aldo-keto reductase family 1 member C2)
- AKR1C3 (aldo-keto reductase family 1 member C3)
- AKR1C4 (aldo-keto reductase family 1 member C4)
- AKR1E2 (aldo-keto reductase family 1 member E2)
- AKR7A2 (aldo-keto reductase family 7 member A2)
- AKR7A3 (aldo-keto reductase family 7 member A3)
- ALDH3A1 (aldehyde dehydrogenase 3 family member A1)
- AOX1 (aldehyde oxidase 1)
- BDH1 (3-hydroxybutyrate dehydrogenase 1)
- BDH2 (3-hydroxybutyrate dehydrogenase 2)
- BMP2 (bone morphogenetic protein 2)
- CBR1 (carbonyl reductase 1)
- CBR3 (carbonyl reductase 3)
- CRYL1 (crystallin lambda 1)
- CTBP1 (C-terminal binding protein 1)
- CTBP2 (C-terminal binding protein 2)
- CYB5A (cytochrome b5 type A)
- D2HGDH (D-2-hydroxyglutarate dehydrogenase)
- DCXR (dicarbonyl and L-xylulose reductase)
- DHCR24 (24-dehydrocholesterol reductase)
- DHDH (dihydrodiol dehydrogenase)
- DHRS2 (dehydrogenase/reductase 2)
- DHRS3 (dehydrogenase/reductase 3)
- DHRS4 (dehydrogenase/reductase 4)
- DHRS7C (dehydrogenase/reductase 7C)
- DHRS9 (dehydrogenase/reductase 9)
- EHHADH (enoyl-CoA hydratase and 3-hydroxyacyl CoA dehydrogenase)
- FASN (fatty acid synthase)
- G6PD (glucose-6-phosphate dehydrogenase)
- GFUS (GDP-L-fucose synthase)
- GLYR1 (glyoxylate reductase 1 homolog)
- GPD1 (glycerol-3-phosphate dehydrogenase 1)
- GPD1L (glycerol-3-phosphate dehydrogenase 1 like)
- GRHPR (glyoxylate and hydroxypyruvate reductase)
- H6PD (hexose-6-phosphate dehydrogenase/glucose 1-dehydrogenase)
- HADH (hydroxyacyl-CoA dehydrogenase)
- HADHA (hydroxyacyl-CoA dehydrogenase trifunctional multienzyme complex subunit alpha)
- HADHB (hydroxyacyl-CoA dehydrogenase trifunctional multienzyme complex subunit beta)
- HIBADH (3-hydroxyisobutyrate dehydrogenase)
- HMGCR (3-hydroxy-3-methylglutaryl-CoA reductase)
- HPGD (15-hydroxyprostaglandin dehydrogenase)
- HSD11B1 (hydroxysteroid 11-beta dehydrogenase 1)
- HSD11B2 (hydroxysteroid 11-beta dehydrogenase 2)
- HSD17B1 (hydroxysteroid 17-beta dehydrogenase 1)
- HSD17B10 (hydroxysteroid 17-beta dehydrogenase 10)
- HSD17B11 (hydroxysteroid 17-beta dehydrogenase 11)
- HSD17B12 (hydroxysteroid 17-beta dehydrogenase 12)
- HSD17B14 (hydroxysteroid 17-beta dehydrogenase 14)
- HSD17B2 (hydroxysteroid 17-beta dehydrogenase 2)
- HSD17B3 (hydroxysteroid 17-beta dehydrogenase 3)
- HSD17B4 (hydroxysteroid 17-beta dehydrogenase 4)
- HSD17B6 (hydroxysteroid 17-beta dehydrogenase 6)
- HSD17B7 (hydroxysteroid 17-beta dehydrogenase 7)
- HSD17B8 (hydroxysteroid 17-beta dehydrogenase 8)
- HSD3B1 (hydroxy-delta-5-steroid dehydrogenase, 3 beta- and steroid delta-isomerase 1)
- HSD3B2 (hydroxy-delta-5-steroid dehydrogenase, 3 beta- and steroid delta-isomerase 2)
- HSD3B7 (hydroxy-delta-5-steroid dehydrogenase, 3 beta- and steroid delta-isomerase 7)
- IDH1 (isocitrate dehydrogenase (NADP(+)) 1)
- IDH2 (isocitrate dehydrogenase (NADP(+)) 2)
- IDH3A (isocitrate dehydrogenase (NAD(+)) 3 catalytic subunit alpha)
- IDH3B (isocitrate dehydrogenase (NAD(+)) 3 non-catalytic subunit beta)
- IDH3G (isocitrate dehydrogenase (NAD(+)) 3 non-catalytic subunit gamma)
- IMPDH1 (inosine monophosphate dehydrogenase 1)
- IMPDH2 (inosine monophosphate dehydrogenase 2)
- KCNAB1 (potassium voltage-gated channel subfamily A regulatory beta subunit 1)
- KCNAB2 (potassium voltage-gated channel subfamily A regulatory beta subunit 2)
- KDSR (3-ketodihydrosphingosine reductase)
- LDHA (lactate dehydrogenase A)
- LDHAL6A (lactate dehydrogenase A like 6A)
- LDHAL6B (lactate dehydrogenase A like 6B)
- LDHB (lactate dehydrogenase B)
- LDHC (lactate dehydrogenase C)
- LDHD (lactate dehydrogenase D)
- LTAP1 (lipid transport auxiliary protein 1)
- MDH1 (malate dehydrogenase 1)
- MDH1B (malate dehydrogenase 1B)
- MDH2 (malate dehydrogenase 2)
- ME1 (malic enzyme 1)
- ME2 (malic enzyme 2)
- ME3 (malic enzyme 3)
- MIOX (myo-inositol oxygenase)
- NSDHL (NAD(P) dependent 3-beta-hydroxysteroid dehydrogenase NSDHL)
- PGD (phosphogluconate dehydrogenase)
- PHGDH (phosphoglycerate dehydrogenase)
- PRXL2B (peroxiredoxin like 2B)
- PTGR1 (prostaglandin reductase 1)
- PTGR2 (prostaglandin reductase 2)
- RDH10 (retinol dehydrogenase 10)
- RDH11 (retinol dehydrogenase 11)
- RDH12 (retinol dehydrogenase 12)
- RDH16 (retinol dehydrogenase 16)
- RDH5 (retinol dehydrogenase 5)
- RDH8 (retinol dehydrogenase 8)
- SDR16C5 (short chain dehydrogenase/reductase family 16C member 5)
- SDR42E1 (short chain dehydrogenase/reductase family 42E, member 1)
- SDR9C7 (short chain dehydrogenase/reductase family 9C member 7)
- SORD (sorbitol dehydrogenase)
- SPR (sepiapterin reductase)
- UEVLD (UEV and lactate/malate dehyrogenase domains)
- UGDH (UDP-glucose 6-dehydrogenase)
- XDH (xanthine dehydrogenase)

Gene list: oxidoreductase activity, acting on the ch-oh group of donors, nad or nadp as acceptor
Catalysis of an oxidation-reduction (redox) reaction in which a CH-OH group acts as a hydrogen or electron donor and reduces NAD+ or NADP. (Gene Ontology, GO_0016616)
Link: http://amigo.geneontology.org/amigo/term/GO:0016616
